GOBP_SPERM_MITOCHONDRION_ORGANIZATION
Mus musculus, MSigDB 2026.2.Mm, GO biological process

sperm mitochondrion organization

Exact source: GO:0030382

Members (8):
Ccdc188, Ddhd1, Mfsd14a, Nectin2, Nsun7, Septin4, Spata19, Vps13a
